peptidyl-dipeptidase activity
Mus musculus, Gene Ontology annotations

Catalysis of the release of C-terminal dipeptides from a polypeptide chain.

Identifier: GO:0008241
Parent terms: is a exopeptidase activity
Aspect: molecular function
Evidence codes: EXP inferred from experiment; IBA biological aspect of ancestor; IDA direct assay; IEA electronic annotation; IMP mutant phenotype; ISO sequence orthology

Genes annotated directly (3):
- Ace3 (angiotensin I converting enzyme 3): enables, IEA; IBA
- Ace (angiotensin I converting enzyme): enables, IDA PMID:11303049; IDA (has input UniProtKB:P11859-PRO_0000032461; has output UniProtKB:P11859-PRO_0000032462; part of angiotensin maturation) PMID:11303049; IDA (has input Tmsb4x; part of hormone catabolic process) PMID:11303049; EXP PMID:16270063; 5 more
- Ace2 (angiotensin converting enzyme 2): enables, IEA; ISO
